fatty acid metabolic process
Homo sapiens, Harmonizome dataset GO Biological Process Annotations 2023

The chemical reactions and pathways involving fatty acids, aliphatic monocarboxylic acids liberated from naturally occurring fats and oils by hydrolysis. (Gene Ontology, GO_0006631)

Link: http://amigo.geneontology.org/amigo/term/GO_0006631
Set type: biological process
Association: gene-biological process associations from curated gene annotations
Measurement: association by literature curation

Genes (123):
AASDH, ABCB11, ABCD1, ABCD2, ABCD3, ACAA1, ACACA, ACACB, ACAD9, ACADM, ACADSB, ACBD4, ACBD5, ACBD7, ACLY, ACOT1, ACOT11, ACOT2, ACOT4, ACOT6, ACOT8, ACOX1, ACOX2, ACSBG1, ACSBG2,
ACSF2, ACSF3, ACSL1, ACSL3, ACSL4, ACSL5, ACSL6, ACSM1, ACSM2A, ACSM2B, ACSM3, ACSM4, ACSM5, ACSM6, ADIPOQ, ADIPOR1, ADIPOR2, ALKBH7, ALOX12, ALOX12B, ALOX15, ALOX5, ALOXE3, ANGPTL3, AOAH,
BAAT, CBR4, CD36, CES1, CPT1A, CPT1B, CPT1C, CPT2, CRAT, CROT, CYP1A1, CYP2C19, CYP2E1, CYP2J2, CYP4A11, CYP4B1, CYP4F11, CYP4F12, CYP4F2, DECR2, ECHDC3, ELOVL4, FA2H, FAAH, FASN,
GGT1, GGT5, GNPAT, GPAM, GPAT2, GPX1, GPX4, HACL1, HAO2, HPGD, HSD17B10, HSD17B8, HTD2, LCP1, LIPC, LPIN1, LPIN2, LPIN3, MCAT, MECR, MLYCD, MSMO1, NAAA, NDUFAB1, NUDT19,
OXSM, PCCA, PCCB, PER2, PEX2, PHYH, PLA2G15, PLA2G1B, PLA2G2C, PNPLA3, PNPLA8, PPARD, PPARGC1A, SGPL1, SLC27A2, SLC27A3, SLC27A4, SLC27A5, SLC27A6, THEM4, TSPO, UGT1A8, XBP1
